Pathway: Gaucher Disease
Species: Rattus norvegicus
Database: PathWhiz, Enrichment Map gene sets
Identifier: PW000201
Note: members projected from human orthologs

Genes (21):
- Acer1 (alkaline ceramidase 1)
- Acer3 (alkaline ceramidase 3)
- Arsa (arylsulfatase A)
- B4galt6 (beta-1,4-galactosyltransferase 6)
- Cerk (ceramide kinase)
- Degs2 (delta(4)-desaturase, sphingolipid 2)
- Enpp7 (ectonucleotide pyrophosphatase/phosphodiesterase 7)
- Galc (galactosylceramidase)
- Gla (galactosidase, alpha)
- Glb1 (galactosidase, beta 1)
- Kdsr (3-ketodihydrosphingosine reductase)
- Neu3 (neuraminidase 3)
- Plpp1 (phospholipid phosphatase 1)
- Sgms1 (sphingomyelin synthase 1)
- Sgpl1 (sphingosine-1-phosphate lyase 1)
- Sgpp2 (sphingosine-1-phosphate phosphatase 2)
- Sphk2 (sphingosine kinase 2)
- Sptlc1 (serine palmitoyltransferase, long chain base subunit 1)
- Sptlc2 (serine palmitoyltransferase, long chain base subunit 2)
- Ugcg (UDP-glucose ceramide glucosyltransferase)
- Ugt8 (UDP glycosyltransferase 8)
